Organism: Mus musculus
Source: miEAA, miRTarBase mature

microRNAs (1):
mmu-miR-126a-5p

microRNA set: Ssx2ip
